Organism: Homo sapiens
Source: Orphanet rare diseases and associated genes

Associated genes (1):
- COL3A1 (collagen type III alpha 1 chain): major susceptibility factor, PMID:2243125 PMID:10388642

Disease: Familial abdominal aortic aneurysm
Identifier: ORPHA:86
Parent terms: is a Rare genetic vascular disease
